# endoplasmic reticulum quality control compartment

Organism: Xenopus laevis
Source: Gene Ontology annotations
Aspect: cellular component
Evidence codes: IEA electronic annotation

A subcompartment of the endoplasmic reticulum in which proteins with improper or incorrect folding accumulate. Enzymes in this compartment direct proteins with major folding problems to translocation to the cytosol and degradation, and proteins with minor folding problems to the ER, to interact with chaperon proteins.

Genes annotated directly (2):
- syvn1.S (synoviolin 1 S homeolog): located in, IEA
- syvn1.L (synoviolin 1 L homeolog): located in, IEA

Identifier: GO:0044322
Synonyms: ER quality control compartment; ERQC
Parent terms: is a cellular anatomical structure; part of endoplasmic reticulum
